Organism: Homo sapiens
Source: Harmonizome dataset GO Biological Process Annotations 2025
Set type: biological process
Association: gene-biological process associations from curated gene annotations
Measurement: association by literature curation

Genes (17):
ADGRV1, AKAP5, CACNA1C, CACNA1D, CCR2, DRD2, DRD5, EDNRB, GABBR2, GALR1, GNAI2, GNAI3, GRM2, GRM3, LTB4R2, ORAI1, STIM1

Gene list: regulation of adenylate cyclase activity
Any process that modulates the frequency, rate or extent of adenylate cyclase activity. (Gene Ontology, GO_0045761)
Link: http://amigo.geneontology.org/amigo/term/GO:0045761
